regulation of tyrosine phosphorylation of stat3 protein
Homo sapiens, Harmonizome dataset GO Biological Process Annotations

Any process that modulates the frequency, rate or extent of introducing a phosphate group to a tyrosine residue of a Stat3 protein. (Gene Ontology, GO_0042516)

Link: http://amigo.geneontology.org/amigo/term/GO:0042516
Set type: biological process
Association: gene-biological process associations from curated gene annotations
Measurement: association by literature curation

Genes (35):
IL20, GH1, IL12B, NF2, LEP, OSM, IL18, IL6ST, HES5, IL6, SOCS1, ARL2BP, CRLF1, CSF1R, JAK2, IL24, IL23R, LIF, CLCF1, GHR, IFNA2, CTF1, HES1, IL15, FGFR3,
PPP2R1A, IL6R, IL23A, ISL1, IL22RA2, IL21, KIT, PPP2CA, CNTF, IL31RA
